# MFM-223

Organism: Homo sapiens
Source: Harmonizome dataset GDSC Cell Line Gene Expression Profiles
Set type: cell line
Association: gene-cell line associations by differential expression of gene across cell lines
Measurement: gene expression by microarray

Human breast carcinoma; established from the pleural effusion of a post-menopausal breast cancer patient without any prior treatment (tumor: widespread ductal mammary carcinoma T4 N2 M1 with histological grade III); cells were described to express androgen, estrogen and progesterone receptors. (BRENDA Tissue and Enzyme Source Ontology, BTO_0001961)

High expression (297):
QRSL1, BMPR1B, KCNJ12, LSM4, DHRS7B, ULK2, FKBP8, GTPBP3, PEX3, EPN2, MRPS11, MRPS30, COPE, ERLIN2, MLF1, CSTF2T, PIK3R2, ZNF365, DDX49, CTPS2, TYW2, SEC24C, TMEM11, ALDH3B2, PLPBP,
PCOTH, GEMIN8, CAMK2G, DLG5, ARHGAP6, EIF1AX, RFXANK, FEM1C, GMFB, MED14, RPS6KB2, CA5B, RNF139, MRPL46, OCEL1, DNAJC1, WASHC5, B9D1, NAV3, FGFR2, LSM1, PRR4, IQGAP1, LSM3, AIP,
MRPL34, YIPF6, GOLGA7, ARIH1, TGM3, TRAPPC2, PDCD6IP, COG5, CRYBG1, DUSP13B, KLHL26, SUGP2, NR2F6, ANXA11, ADCY2, COMMD3, AKAP10, PNPLA4, MAGED2, CAPN9, MAPK7, TRPA1, FASTKD3, SQLE, TMEM134,
NDST2, AGL, ADK, NSMCE2, AR, AP3S2, ASH2L, PLA2G2A, MIPEP, LMCD1, STX6, RPL39L, VDAC2, HERC1, MYO9A, DOP1B, SNRPD1, MAP1S, CCDC22, NANS, PGLS, IQSEC2, LPL, UBE2D1, CLCA2,
BMI1, KDM5C, DCAF6, HSD17B10, PRORP, ICE2, OXSM, NTHL1, ERI2, FOXJ2, CCDC6, TRPS1, GHR, POLE2, MAPK9, CRYM, DDHD2, RAB11FIP1, NUBPL, NRXN1, GADD45GIP1, OVGP1, UBA1, CGRRF1, DNAJC13,
RNASEH2A, GINS4, CORO1B, GPD1L, LRRC31, SHROOM2, PCP4, CETN3, IGHMBP2, ZNF443, ZNF8, HOXC13, DET1, GUCY1A2, GPR22, UBP1, TDRD1, VCL, ZRSR2, HSD17B4, KIF23, RALGAPA1, TDRKH, SLC2A10, GPKOW,
ANK3, SERPINI1, FAM20B, AGTR1, DYNC2LI1, HEBP2, TOGARAM1, KCTD3, TRIM3, PVALB, PPP2R5E, PPIF, ECHDC2, LAS1L, HPX, ATXN1, TGFB3, CERS2, VPS33B, MAST3, ZFP64, SETMAR, GET3, IMPACT, PIP,
TRPV6, NEDD4, SPG21, MAN2A1, SLC9A7, SNCG, CDK19, PEX11B, TBC1D9, FUT8, NDUFA13, PHF8, GALNT10, ZWILCH, NDUFV1, LINC00312, TATDN2, GHITM, PAIP1, CDK2AP2, TBC1D5, PIGP, PRELP, CCSER2, ZSWIM8,
NCAM2, FMOD, LCMT1, DYRK4, PARP16, UXT, KDM6A, BRF2, APPL1, BRAF, FEM1B, CA5BP1, ARL3, BLOC1S1, AMELX, SIN3B, KAT6B, BCAP29, SNAP23, TIMM9, ZNF14, PIAS3, ERGIC2, ZNF175, MCFD2,
IFT27, POLB, MPC2, SPDEF, IQSEC1, RYK, ATG12, GABRA2, PIK3C2G, RAF1, SKIC3, PRC1, RAB9A, ALDH4A1, GMPS, ARFIP1, PDZD2, SLCO2A1, LONP2, IFT140, TRIP13, TBL1X, HOOK2, TFAM, SCP2,
ALDH3A2, SOX13, RAB8A, MAP2K5, OFD1, EMP2, SLC35A2, NSD3, FANCI, EMC3, CAMP, POLR3E, PLAC1, SPATS2, DHTKD1, PPP1R3D, ELL3, INSL3, GNL3L, E4F1, TSC2, PARN, HEMK2, KCNMA1, CISD1,
MRPL24, GCDH, RUVBL1, PRKAA2, ATR, ECT2, WDR70, CADPS2, RTF1, TSR2, ELMO2, FOXA1, HOXC11, TIMM17B, IFT52, FBP1, F7, WWC3, ABCC5, SELENOP, TMEM87A, SEC23IP

Low expression (475):
HSDL2, OXCT1, RPS14, FUT2, RPL18, CD80, MZF1, OSBPL7, MSRA, CLDN16, CCNB2, FBXO7, TBKBP1, DELEC1, HSD17B11, RPL38, HYMAI, SPIDR, CLDN17, LGALS3BP, FKRP, ANKRD55, NELL1, SERPINB8, NCR3,
NRAS, CTSF, ADORA2B, EVI2A, FTL, PZP, ADAMTS7, GSDME, CLDN18, LOC650293, UCP3, NRIP3, RPL36, SORCS3, CD34, UBR2, ERN1, XAF1, XIST, PRDM13, STAB2, SACK1E, SLC14A2, TLR4, MAD2L1BP,
DNAJB5, RPS7, CXCL5, NES, GNGT2, MBIP, FABP2, LDHB, TNFRSF14, TMEM100, CIDEA, TXK, DHX58, DDO, ZNF22, SMPX, TBXA2R, DGKE, PRSS16, SCRG1, TFCP2, ST8SIA4, VNN3P, SPCS3, GNG11,
TAS2R13, KCNN4, POLR1C, TNXB, TMPRSS5, EBI3, CD247, TJAP1, SLC6A7, ME3, MLANA, XDH, GDAP1, ABCA5, PCDHB13, CHGB, SRSF8, EGR3, RPL27, RIPPLY3, H2AC16, OXT, PKDREJ, ARL14, SLC2A3,
CGREF1, RLBP1, MEIS2, CXCL12, AKAP12, OR11A1, FOXL2, RNASEH1, CD6, TBX4, TBCC, SERPINB4, PXMP4, CCR9, CKMT2, SCARF1, PACRG, RGSL1, ERC1, N4BP2L1, RPL8, TIGD6, BIN3, GPER1, ITGA4,
WFDC8, CYP11B1, RPL23AP7, GNE, TDRD12, PTK7, CIAO2B, HSD17B8, DPPA4, CYP26A1, MOG, BYSL, RTN2, AKR1B1, IFI44L, CDH17, ZNF695, ZNF235, NGB, AGBL2, CALD1, CLDN1, PROP1, DKK4, POU2F2,
PSMB10, STK38, ATP6V0A4, KCNE5, BMP1, HEXA, ZPBP, MTNR1A, RPL35, TIE1, PTCH1, ZNF835, H2BC3, UPK3A, VHL, CD300C, IL22RA1, ECE2, SULT1C2, RBPJL, RETN, KRT85, MYBPC3, RNF185, AK5,
PSORS1C1, STAP2, RAB31, SMARCA1, MAFG, NLGN3, SHC2, HLX, NAT9, RPS17, TREML2, ZNF224, AKR1C2, HTR4, ECM1, SLC9A6, ZNF212, ANP32E, IRF7, CYB5A, ENPP3, ACTG2, CCDC82, DOCK2, HFE,
HCN4, HLA-A, RPL7, MMP10, RBM22, FNDC3A, RPL29, SMAD9, PSMB8, LINC02249, AP4E1, SKAP2, TRO, PYGM, BARX1, STAMBPL1, FEV, SIRT7, NDST3, MCTP2, DSG1, TNIP1, GGTLC2, SERPINB10, PTGIR,
PLA2G2D, PCDHB6, IGF2BP3, TTC1, TAPBPL, FGF14, TRIM68, DIAPH2-AS1, SCN1B, ABLIM3, SEMA3D, CEP41, HAND2, FSTL3, DOCK10, KLK1, PSAT1, VENTXP1, ZNF45, RPS10, WFDC1, ABCC9, TNFRSF8, SOX21, CYP2C18,
OGDH, DLEC1, RECQL5, SKIC2, SCN4A, NFU1, BAG2, CNTN2, TMEM176B, RPL13, CDKN2B, OR2C1, PFKFB4, CDHR1, SPINK4, S100A7, AQP2, GPR17, CHRNA3, AKR1B10, MARCO, NT5C2, PLEKHM1, TP53I3, ZNF257,
SLC7A4, FOXN1, MBL2, ONECUT1, RFX3, ZP4, MYH7, KCND2, ITIH1, FLT3LG, ACSBG1, TLR3, CHCHD7, CYP2C9, CDKN2D, OGN, MRPS18A, CLEC4M, ASCL2, CLC, HCG26, TNFAIP6, TSPY1, P2RX6, CCT7,
PPP1R15A, TACC1, PPP2R5D, CPZ, DBP, ALX4, COX11, AKT3, MLNR, CDC5L, MYOT, ATG13, PRRX2, CCDC88A, PTGDS, PGS1, OPA3, KLK14, MED9, GJD2, MAGEA12, HSPA1A, SCGB1D1, PHF3, AMOT,
THBS2, NEUROD6, FZD6, CLINT1, KRT35, OR7E19P, EPPIN, GVINP1, GNAL, PNMA3, CCNJ, GAGE3, DGKI, MRPL52, AGPAT4, HAB1, OPTN, ADAM28, CNTNAP3B, RAB9BP1, ZFAND3, ECM2, P3H3, ARAP3, GPR50,
NDST4, CORIN, CFH, THBD, LOC400655, NKX6-1, SLC6A5, POLR2B, PDCD1, CD44, HAS2, R3HCC1, ISL1, CD37, IKBKG, DND1, NAP1L3, CD180, PCDHGB5, CEMIP2, TCF4, MXRA5, CLCN1, FTCD, TNFRSF25,
SEC14L3, PPY2P, RPL23, ZNF671, PPP2R1A, PLXNB3, TRIM25, MAT2B, CYTH1, PGM5, IL17RA, DNAJB4, TRHR, GALR1, POPDC3, MAGEA8, OSBPL9, PSG9, TRH, AOAH, TUB, PIGL, SOX3, REG3A, UGT1A10,
CHD8, KCNC4, EXOSC1, ATP11A, PLEKHA4, GMPPB, SNX11, CAMSAP1, DIAPH2, PCDH11X, GABRA4, EFNA2, ACRV1, TBX1, RBFOX1, TPSD1, KCTD14, RPL9, TSHB, PABPN1, RPL39, IL36R, WNT7A, NMB, TRHDE,
TMED1, DPEP1, AP5Z1, NDST1, GSTO1, RGS20, COLEC11, IFITM1, LTB, PNMA2, OR7C2, RASGRP3, CST8, SYT12, RPS15, IL21R, ADH7, POU2AF1, SLC28A3, MYL1, OR1A2, AICDA, GDF3, TRIM21, GJB1,
ZNF614, PANK2, NMT1, BDKRB2, MEIS3P1, TLX3, CASP4, MS4A4A, MAGEA5P, PPP1R1A, APOA1, PADI3, PI15, RAMP3, KIAA1614, TYROBP, S100A12, ADGRG3, SUPT16H, SH2B3, EPOR, IGF1R, EPHX3, PKIA, CDK9
